STUM (Homo sapiens): relations recorded in curated interaction databases

STUM interacts with APOB (BioGRID) [PMID 33961781]; ATP6V0A2 (BioGRID) [PMID 33961781]; COX6B1 (BioGRID) [PMID 33961781]; DOLK (BioGRID) [PMID 33961781]; DPY19L1 (BioGRID) [PMID 33961781]; FAM210B (BioGRID) [PMID 33961781]; FAM241A (BioGRID) [PMID 33961781]; GK (BioGRID) [PMID 33961781]; GPRC5B (BioGRID) [PMID 33961781]; HSDL1 (BioGRID) [PMID 33961781]; NDUFS4 (BioGRID) [PMID 33961781]; PIEZO1 (BioGRID) [PMID 33961781]; PLSCR1 (BioGRID) [PMID 33961781]; REEP5 (BioGRID) [PMID 33961781]; SLC44A2 (BioGRID) [PMID 33961781]; SOAT1 (BioGRID) [PMID 33961781]; TAPT1 (BioGRID) [PMID 33961781]; TMEM245 (BioGRID) [PMID 33961781]; TSPAN6 (BioGRID) [PMID 33961781]; ZDHHC24 (IntAct) [PMID 32296183].